Organism: Homo sapiens
Source: miEAA, GO Annotations indirect mature

microRNAs (29):
hsa-let-7b-5p hsa-miR-1-3p hsa-miR-149-5p hsa-miR-155-5p hsa-miR-16-5p hsa-miR-181a-5p hsa-miR-193b-3p hsa-miR-196a-5p hsa-miR-200c-3p hsa-miR-20a-5p hsa-miR-21-5p hsa-miR-218-5p hsa-miR-22-3p hsa-miR-221-3p hsa-miR-222-3p hsa-miR-23a-3p hsa-miR-23b-3p hsa-miR-31-5p hsa-miR-324-5p hsa-miR-331-3p hsa-miR-335-5p hsa-miR-378a-3p hsa-miR-484 hsa-miR-548m hsa-miR-615-3p
hsa-miR-675-5p hsa-miR-7-5p hsa-miR-92a-3p hsa-miR-92b-3p

microRNA set: tubulin deacetylation (GO:0090042)
